Set: Myotube Differentiation (GO:0014902)
Species: Homo sapiens
Database: Enrichr library GO Biological Process 2026
Set type: genes annotated to a Gene Ontology biological process
Resource: http://www.geneontology.org/

Genes (25):
- ADAM12 (ADAM metallopeptidase domain 12)
- ADAMTS15 (ADAM metallopeptidase with thrombospondin type 1 motif 15)
- ADAMTS5 (ADAM metallopeptidase with thrombospondin type 1 motif 5)
- ADGRB3 (adhesion G protein-coupled receptor B3)
- CACNA1H (calcium voltage-gated channel subunit alpha1 H)
- DOCK1 (dedicator of cytokinesis 1)
- DOCK2 (dedicator of cytokinesis 2)
- DOCK5 (dedicator of cytokinesis 5)
- ERVFRD-1 (endogenous retrovirus group FRD member 1, envelope)
- ERVW-1 (endogenous retrovirus group W member 1, envelope)
- FER1L5 (fer-1 like family member 5)
- IGF1 (insulin like growth factor 1)
- ITGB1 (integrin subunit beta 1)
- KCNH1 (potassium voltage-gated channel subfamily H member 1)
- KLHL40 (kelch like family member 40)
- MEF2C (myocyte enhancer factor 2C)
- MYEF2 (myelin expression factor 2)
- MYMK (myomaker, myoblast fusion factor)
- MYMX (myomixer, myoblast fusion factor)
- MYOD1 (myogenic differentiation 1)
- NOS1 (nitric oxide synthase 1)
- SIX4 (SIX homeobox 4)
- SKI (SKI proto-oncogene)
- SORT1 (sortilin 1)
- TMEM182 (transmembrane protein 182)
